Organism: Homo sapiens
Source: CellMarker 2.0
Tissue: Blood
Condition: Acute Monocytic Leukemia

Marker genes (1):
- CD34 (CD34 molecule): experiment (PMID 30705411)

Cell type: Multipotent progenitor cell, Blood, Acute Monocytic Leukemia
Cell Ontology: CL:0000837
Papers: A novel method for detecting the cellular stemness state in normal and leukemic human hematopoietic cells can predict disease outcome and drug sensitivity. Leukemia 2019 (PMID 30705411)
